Set: ganglion (part 2 of 2)
Species: Homo sapiens
Database: Harmonizome dataset TISSUES Text-mining Tissue Protein Expression Evidence Scores
Description: A group of nerve cell bodies located outside the central nervous system. The term is occasionally applied to certain nuclear groups within the brain or spinal cord, such as the basal ganglia. (BRENDA Tissue and Enzyme Source Ontology, BTO_0000497)
Set type: tissue
Association: protein-tissue associations from automated text-mining of biomedical literature
Measurement: association by text-mining

Genes, continued:
LMO4, CXXC1, E2F1, GPR79P, RAPGEF1, MIR363, APAF1, SPON1, GLI1, TIMELESS, CNGA4, SHANK2, USP29, TOR2A, ZNF174, NOTCH3, SOCS3, ATF6B, ZNF676, PRMT8, SRGN, ATP6V0B, PRKCI, NEDD9, TGM6,
DYRK2, SSH1, IRS1, KRT86, KIFBP, SLC7A4, TLX3, SLC44A1, AGPAT4, HNRNPH3, FXYD1, H1-0, BAG3, B4GALNT2, GABRA6, MYO1B, FOXRED2, URI1, PRSS12, ARF3, RTKN, PEX14, SLC6A15, TIPARP, ATP6V0C,
SOX1, DGKA, NCOR2, MTX1, PEG10, USO1, GNPTG, RAB26, PTPRG, LRBA, YBX1, TP73, PPA2, KDM1A, HNRNPH1, SEBOX, ECE1, BANF1, LPAR2, MADD, GABRB2, MTHFS, B3GNT1, SLC12A5, VBP1,
HINT1, ADGRB2, EYA2, ATXN1, ABCB6, GABRG1, SBK1, TEN1, MPZL1, AKR7A3, OR3A1, SHC3, NDUFS3, RPL4, DGKG, AMIGO3, BAIAP3, NCEH1, STON2, TRIM15, MPPED2, TRIM10, TRAK1, POU3F2, APTX,
PPA1, NLGN2, DNAJC28, POLR2F, TSN, RABAC1, XPO1, ECE2, ASPA, CDK4, RPS6, TAGLN2, ENOX1, SORCS3, SLC31A1, ILK, SHANK1, IL1RAP, ADAT3, CAMSAP2, GPSM1, PPM1H, UACA, RAB1B, ID1,
RTN3, SIL1, GPR78, FRS2, GRAMD4, TPI1, DDIT4, SPART, NXN, ZHX2, BAG5, GPR63, EEF1A1, SATB2, B2M, ACSL1, TRIM26, CACNA2D1, RRM2, CBLN3, SLK, MYCL, PALS1, PTK2, PLCG1,
CSF2, ACTR1B, SKP1, RASSF5, IPCEF1, HBG2, PCDHGC4, DHODH, NAPA, HIVEP3, DAP, PLXDC1, PCP4, SIN3B, SORBS3, GARS1, PHGDH, AHSA1, AGER, PRDX5, ARHGEF3, FSTL5, DDX6, ATIC, PKM,
FLI1, ID4, CDKN2A, HSF1, PRSS21, RAPGEF6, ETFA, SEMA6D, SULT1A4, PCLAF, DCP1B, PAPSS1, RAB6B, PLEKHG5, GPR139, CAPNS1, ZBTB35, TNKS, MPHOSPH9, SCARF1, LTBP4, SF3A1, KCTD12, PCM1, AGPS,
TET1, FKBP15, KSR2, PIK3C3, SEMA7A, UNC5C, RIC3, ANP32CP, HERC5, PRKCSH, RNF13, SPMIP8, DNAJC5G, CD59, SEMA6B, NINJ2, GRK1, PLCB4, WLS, SNTB2, HSPA9, PPP1R14C, LGI3, MTCH1, TXNL1,
DBX1, XRCC6, NAV2, ZCRB1, HEXD, FKBP4, OGT, BMP7, SREBF2, BMI1, KCNS1, GYPC, CYB5R1, KCNH2, VCP, MIR184, ITPR2, NCOA5, KIF4A, ZBTB2, NUP62, BRD1, PLG, USP39, CELSR3,
SDC2, NME2, ACTN1, LTB4R, REM2, PIK3CD, EPX, ADAM19, MPST, KCNK6, P4HB, AP2B1, ARHGAP35, HDAC10, HTRA1, KCNK7, ACAT1, FBXW11, LMTK1, FBXO2, PRRT2, LGI2, CETN3, KCTD13, MRI1,
MED6, PI3, SPOCK3, NOTCH4, CBY1, ETV7, PLEK, SLC35B4, SLC4A8, RAP1GAP, DGKH, THRA, PRKRA, GPR148, WAC, FLOT1, FGFR4, CUTA, EGLN1, DNER, OMG, RNF17, ITGA1, ONECUT2, HYI,
RXFP4, KATNB1, STX12, TMOD2, SLC2A4RG, FOXA1, CERK, NET1, GABRA2, RASGRP1, MAPRE3, NDUFA2, ACAN, TNFRSF10A, MTA2, PPP1R7, PPP2R2B, HOXA2, LOC102724852, CUL7, ARL3, VIPR2, PPP1R1C, PGRMC2, CELF2,
KCTD10, TPTE, PTPRS, DFFB, DTNBP1, TNNT1, EIF4A3, HOXB5, SLC3A1, SCN4B, SEL1L, PHF3, GJA3, FA2H, FAM120A, RAD23A, MSI2, KTN1, KCNH3, PLAAT5, TAGLN3, PDCD6IP, GIPC3, LAMP1, UQCRQ,
WNT3A, ANAPC13, GJA5, SLC25A28, USP24, NKX2-2, AEN, EYA4, SDHAF2, IL2RG, SPOCK2, ICA1, HFE, NRXN2, PF4, SLC1A5, TOMM5, TFAP2A, USP19, ENSA, HSF4, CTRL, AHNAK, ST8SIA6, TNFRSF14,
PHB1, GDPD5, SRGAP1, NPY1R, PSRC1, TPSG1, UCHL1, VAMP7, ST3GAL5, FADS3, PDP1, CHRNA7, DAPK3, SCUBE1, WDR26, MOB2, VAMP4, PTP4A2, KDM5C, CD200, CCND2, SUB1, DLEU2L, MARK4, WWOX,
BAIAP2, TNNC2, CPEB1, DEFA4, TOMM34, SDC3, SERPINI1, HSPB8, NIPA2, TGS1, GJC3, HS3ST1, CELSR2, GPNMB, NUCB2, LOXHD1, GULP1, ZNF746, BLOC1S5, TP53INP2, TRIO, TENM4, BORA, ACYP1, EMG1,
TBCC, XRN1, SYNJ2BP, ENPP3, CDS2, MAGOH, IRAK1, SRM, DAAM1, PON1, SNX2, BSX, CRCP, OR4N4, ACYP2, PROKR1, SSH2, TAS2R5, DDX20, ABCA5, PRLHR, HVCN1, FLRT1, ROPN1, PRDX3,
CHST14, DONSON, SPTBN1, APBB3, TMEM100, ANXA9, ACOT8, LGI4, SHANK3, SP9, ARHGEF25, NBPF10, LAMTOR2, TPR, SCG3, MAGOHB, IRX4, SNX9, MAP2K2, NPTN, HACE1, DMRTA1, RUVBL2, GBX1, P2RY14,
TSPAN2, TCF4, DNAJA1, TRPM7, UQCRC2, ARID4A, BTRC, PPP1R17, PDE8A, PITX2, PSMC1, AP2A2, CAMKK1, HYCC1, SLC25A1, SUCLA2, DEGS2, RNF112, RAB7A, LDLR, FARP2, UTS2R, SEMA3G, APBA3, RASSF1,
FOXK2, TMEM132D, LMLN, HTR2A, PLXNA3, SOD1, SLC22A10, PANX3, E4F1, NME6, AQP9, CDC25C, SRSF6, GCSAM, HLA-B, NDUFB1, CRIP2, OR11H1, FLT4, MINPP1, KCNJ14, GOT1L1, STX10, DLGAP2, MLLT11,
ABCG4, MIR27B, DUT, SYT6, COPS2, KCNN1, TAS2R13, SLC10A4, GLI2, CCL15, EPAS1, IL1R2, TDP1, UBE2D3, TERT, OSM, HPCAL4, DUSP6, GEMIN7, CYRIA, CNGA1, CKAP5, B3GALNT1, PCBP2, DGKZ,
GPR50, KAT2B, STXBP1, TTYH1, TANC1, ABCC3, TRAP1, UBE2M, LRRTM3, AURKA, PIGG, GABRD, ATM, EDN2, DNASE1L3, ADPRH, HRK, STC2, DVL1, S100A10, CEMP1, HMGB1, PLK2, FUT2, REG3A,
CHMP2B, CTF1, TEAD2, PAX7, PAM16, LPO, AKAP5, RHD, C7, DVL3, PRKCZ, KATNA1, TMEM11, GEMIN5, PHF12, DYNLL1, CAMKV, HIPK3, CDH12, VCL, RNF207, PML, TXNRD2, SLC17A9, GJC2,
PLCB3, NAAA, COA8, RPL37A, LIG1, CAMK1, CEP104, CREB3L1, PDE11A, ERH, FRAT2, RPA3, KCNT1, NMNAT3, PLSCR1, LAMP2, FXYD5, TDP2, OXR1, LSS, NOTUM, TMPRSS5, GAK, SETDB1, ZFTRAF1,
ZCCHC8, NGRN, GABARAPL1, ABCA1, RALA, UNC50, COX7B, ACKR1, RAI1, REEP2, PPIA, CXCL10, PLD2, GPR162, CGB7, PLAU, ITCH, PANX2, NIN, PAF1, CASS4, GRXCR1, CGB5, SCN2B, TRIP10,
FGF16, GRIN3B, SORL1, CACYBP, RAF1, NFKBIE, ISG20, RAB11FIP1, MYO7A, ITGB1, GLUD2, SLC5A7, ATG12, CRYGB, CD151, ONECUT3, ETV5, TSKU, EIF2AK1, CCL4L2, ACSM2A, GABBR2, USH1C, CHEK1, UBE4B,
OXGR1, MAP3K9, SHC2, BIRC3, CCL4L1, DENR, OAS1, XYLB, DHRS9, CDH23, INPP5A, CGB3, TIMM8B, FAXDC2, CGB8, TFDP1, STRAP, ACCS, TREH, FXYD7, STAP2, UTS2, MAP2K4, REM1, SRI,
LY96, NCOA1, KHSRP, ABCC1, PJA1, KCNQ5, GABRB3, THOP1, MAP2K6, SORCS2, FOXRED1, NR2F2, CADM3, CXCL9, MRPL13, IFNAR1, S100A1, MYBPC1, CCL3, NOB1, RTN4RL2, XRCC1, F13B, POLE3, TXNIP,
CYTL1, E2F6, HSPB2, ACAP1, ZIC2, ZFHX3, SLC25A3, NPVF, NFYA, SKA1, PROCR, ERP44, KIR3DL3, MSX2, NFYB, ENC1, TMOD1, MTF1, SCAMP5, KRAS, GGN, LETM1, GJB5, PDHB, PHF6,
CHRNA3, SLC12A1, SPAG11A, ARHGEF19, CDH9, HOXD12, LGI1, ANTXR2, ELK1, RPE65, VEZF1, SERPINA6, PITX1, ACOT7, ARFIP2, MRGPRX2, NFAT5, LPAR4, CYFIP1, GREM2, ARFRP1, CDK9, GMFB, C1QTNF5, RAB35,
KISS1, ST6GALNAC1, FAM30A, DDX17, TMIE, HOXD3, LMTK2, ATP8A2, DARS2, AASDHPPT, CCL13, KLK1, VEGFD, CHAD, JAK1, KCNE1, QPCT, NPDC1, RNASE2, CNGA2, ART3, CLASP2, PKD2, GAS1, TXNDC12,
ANO1, EPHA1, A2M, TLX1, CALCR, GPR135, ZNF256, MYLK3, OGA, PROC, ZFPM1, AXIN1, FIS1, CCR5, PLA2G12A, BCAS1, SUV39H2, SULT1A3, MSRB3, COTL1, TGFBR2, RAPGEF3, SEMA5A, F8A1, F8A2,
PEA15, PCDHA9, ARNT2, NHS, HIP1R, FEN1, DPYSL4, BDKRB2, ACTL6A, NEO1, CCT5, DNMT3B, RLIM, FLRT3, MAN2B1, KYNU, CNTLN, GDA, KLF10, KMT2A, SYNJ2, FABP5, SPAG11B, GSTM2, PFAS,
MSI1, ANKRD1, MSH4, NIPA1, RBM8A, MSTN, PCDH15, ART1, LTBP3, PIP5K1A, SIK3, TFB1M, STAB2, GNPTAB, FOXI1, UCHL3, MTERF1, CEBPB, MVP, GALT, HSPA4L, CNR2, SYPL1, FAM163A, INPP4A,
SSTR5, XAF1, ESRRG, GNB1, SNORA29, PROK1, LTBP2, MIR10B, KALRN, PRMT1, LTBP1, GATA3, ACER3, HOXD11, ESPN, NFATC3, CAPN1, DCK, NCBP1, LMBRD1, MYT1L, PCDHA8, DKK2, ARFGEF2, CARD10,
TRADD, CDA, PRDX2, ZNF77, PIEZO2, PRAMEF6, EEF2K, DPEP1, ADGRV1, PLXNB3, DCP1A, HCCAT5, HOXD10, ASIP, LZTS2, NF2, POU6F1, CYP26B1, FGF19, KREMEN1, APBA2, GJB4, TNIK, KIF5A, CLEC2B,
GNRHR, E2F8, FAM20C, ABCC4, PPP1R3A, BICD1, DOCK4, SERF1A, SERF1B, UXT, EFS, SLC23A1, YWHAE, FBXO6, PLEKHM3, NEU2, TDG, SPATA13, YRDC, PSMC3IP, SKAP2, CLCF1, AQP2, TIMM8A, MYCBP,
CA12, NDEL1, HNRNPA3, BMP5, CORO1C, MPDZ, TRPM4, S100A5, HAS1, FAT2, STX5, PZP, P4HTM, POLE, NAV3, IGF2BP3, TLR3, SLC29A4, AS3MT, TUB, VRK2, ARF5, CHRFAM7A, PMEL, TCF25,
RBP2, BEND5, ZNF133, CACNB4, POLM, MYL6, RAMP3, GPR12, IFITM2, ARHGEF40, NUB1, SLC2A3, TAF4, TRIM32, OPN5, SGCA, TMC1, FABP7, CDH16, AKAP9, INSL5, DHDH, TAS1R1, PTGFR, PDCL,
HSPA1L, PARP3, FKBP1B, MX2, SAT1, PADI4, KCNN2, THTPA, MAFF, ATP5F1A, CSNK1D, FTMT, BGN, LMBR1, TARS1, GZF1, ARNT, SNRNP200, ABCB5, CCL4, GBP2, GPR68, MSH6, NFIB, MAP4K2,
CSF3, KCNB1, MATR3, DNMT3L, CISH, PLEKHF1, CLCA4, ALG10, PLOD1, HPGDS, NFIA, IL32, NOL12, MISP, E2F3, CAPRIN2, GNRH2, LRRN1, RAB4A, AHCY, GJB1, ALX1, SYT5, HPN, NOA1,
RPS9, MYT1, PAWR, RAB29, SPHK2, UBQLN2, WHRN, CDK11A, PTGES, TCEA1, DNAAF4, TYRL, PECR, SLC25A20, ACTR2, MORF4, PDX1, RHBDL1, TAS2R50, TNXB, TNXA, KCNH6, HSPA14, IMPDH1, RSRC2,
CCNI, CDR2, ACP5, WIPF3, NR2E1, USP18, CLCA2, GPR4, AIPL1, LIM2, MNT, RFC5, SNX1, ABCD1, STX16, FXYD6, ENTPD2, PCYT1A, HOXD13, SEMA3D, ERCC5, LIF, PRDM12, REEP1, CIRSR,
MYD88, RND2, HSPD1, BACH2, MAP3K20, MAFG, PIAS4, MINK1, C1QBP, DYNLRB1, GAB1, RFC3, MYO6, FDPS, ASH2L, AQP3, POLD3, ACE2, CDK16, SON, FFAR3, EMP3, GKN2, ZFYVE9, NIPSNAP2,
SPAG1, ZFP62, RPS19, ARPC3, RFC4, UBE2G1, CTSV, TENT4A, GNRHR2, PAK4, CIDEB, PDLIM1, MIR210, KIF20A, CDSN, S100A13, RASSF7, RGS20, GAGE12F, PKD1L2, NBR1, PLEKHB1, LARGE1, BBS1, DCPS,
QSOX2, PUS10, LEMD3, NSUN2, SELPLG, ASPN, GIPC2, PALLD, FOXK1, ATP2B3, CUL9, TMEM51, GPC1, MMP3, SRSF3, PTPRN2, ITPKB, FBN2, TPCN1, NR2C1, EREG, UQCRB, RUVBL1, P2RY6, TPPP,
UBA6, ADGRA1, CD9, SLC28A2, EIF2S2, SLC26A5, DUSP5, ERCC6L, RBBP4, HTATIP2, TENM2, MAP4K1, SESTD1, HYOU1, RHAG, PDE4C, KLK11, PDGFRB, CETN2, KIDINS220, RAB28, DDOST, RHOQ, SPRY4, PAQR9,
SCNN1A, TWF2, PCYT1B, TDO2, LRP10, NBAS, WRN, BAG6, RIT2, PNPT1, CYB561, KCND2, SLURP1, CLCA1, HPS1, DYNLL2, ADGRB1, VDAC2, FZD4, ACVR2A, SIRPA, ZCCHC12, GNPDA1, LPAR1, ACSS3,
HPSE2, XPC, BRIX1, AURKAIP1, RNMT, EIF4B, WNT2B, GEMIN6, TOM1, SCARB2, DUSP7, BICD2, SLC9A9, EIF4G1, RAD50, H2AC13, H2AC15, ODF2, TAS2R10, CANT1, MEF2A, APBA1, NPR3, E2F4, PKD2L1,
RNGTT, TANK, CNDP2, RPTOR, POLA1, USP5, GYS1, CXCR6, MIRLET7E, MSH3, NNAT, ENTPD1, PLAGL2, C1QB, RNF180, GALNT13, NAB2, NKD2, TSPAN1, GPR35, HMGCR, FXR2, RB1CC1, KRTAP1-3, SYT13,
ITSN2, FOXJ2, TRNAU1AP, ABL2, GPR61, MIR95, ARL6IP5, PLXNA2, RIPK3, TGM3, GLRX2, FEZF2, CTSZ, DOCK1, NRG2, FERD3L, DOCK8, CD36, CAVIN2, KRTAP1-1, KISS1R, ACTN4, SLC6A8, PALMD, AIRE,
HNRNPL, H2AC16, TAAR8, MRE11, CRYBA2, DAXX, ADAM23, DLK2, LMO2, PREPL, ASPH, RND3, ERCC2, REL, OR1E1, PDE6D, NAIP, ARR3, TNFSF9, IFNGR1, H2BC26, SETD1A, PRPS1, H2BC18, LIN28B,
H2BC9, PDCL2, H2BC5, RNF11, DNPEP, NDUFAB1, LAD1, H2BC1, TPGS2, FAF1, TRIM11, CST4, PRICKLE1, PKIA, NKD1, UBA1, TBCE, MIR17, RNASE3, HIC1, DUSP8, IL13RA1, KAT5, LRG1, RASSF10,
EPB41L2, PIP4K2B, CDC37L1, PSME3, ANKS1B, CYCS, MGAT4C, NUP214, CAV3, PLSCR3, CIRBP, H2BC7, H2BC4, TAF15, RAC2, CACNA1E, UFM1, MSMB, PDCD5, PRKD1, TRAF2, CNNM2, PLLP, SLC22A4, DNASE2,
SCARB1, FZD9, CILK1, NOXO1, MELTF, MAP9, FTCD, SYNGAP1, SLC26A4, EPB41L1, DYRK1B, PTPN2, LGALS7B, NELFCD, NRAP, LINC00207, COQ9, PACSIN1, FLOT2, SSR1, RFC1, FRAT1, CDC25A, BCR, CHRNA1,
FADS2, SCD5, CHRNA6, DCLK1, KLHL1, ADAM9, PAQR6, KCNE3, H1-2, ATP2C2, CLPP, GEMIN4, LMO1, SPIN1, AMD1, PTAFR, KIF13A, DUOX1, MIER1, RELA, SEPTIN4, PKLR, RHBG, PIEZO1, POLN,
LPAR3, TCERG1, EPRS1, PRDM8, BTD, MMUT, PIAS3, CDK13, SNX10, LSR, EDEM1, NANOG, KSR1, GSK3A, MED10, YWHAB, FKTN, SERPINB8, SH3BGRL, CALU, EVI5, CXCL16, MAPRE2, OTOF, RBP1,
CNGB1, TRPM1, BPHL, TIMP1, AATF, PTCH1, DOK5, ELMO2, TSPAN12, SFRP5, OSCAR, TRAPPC4, PDLIM5, TRIP12, MCM10, ARHGDIA, AHSG, MGMT, ADAM22, GRK5, TFDP3, H2AC20, ATP2B4, GDF6, H2AC18,
H2AC19, CPN1, BAK1, HGF, MARK1, SERPINA5, KIF3A, DNAJB6, DEK, SC5D, DKK3, CSNK1E, CLCNKB, KIR2DS4, NME1-NME2, HOPX, MAP3K7, TIE1, PNLIP, IFIH1, WWC1, NR1D1, ZNF266, CADPS2, DIS3,
NPHS2, TEK, CCL26, SLC27A4, AACS, ENDOG, DBP, LMNB2, MEGF11, NTHL1, HSP90AB1, RAB9B, BMF, MLH3, NCKIPSD, CKAP2, TMBIM4, ADHFE1, CISD1, PDHA2, MON1A, KIRREL3, THRB, APLF, EPHA2,
PSMC5, SULT1A1, RPAIN, WNT8A, NEBL, YAF2, SUPT5H, REPS2, EXTL3, SCN5A, OAS3, RPL10, SP140, S1PR5, LYAR, JUNB, PRDM6, CSF2RB, IFI44, MDC1, CAVIN3, CPM, FSD1, ICAM5, RAB11A,
TRPM5, TPT1, PCDH20, OXCT1, CCS, SDHD, RASIP1, WDFY2, CRB2, MYH10, METTL13, CD81, ADNP, ICAM2, SPSB1, PYCARD, FZD3, AMBRA1, IER5, SIX6, SCAP, RALGDS, PIAS1, MXI1, TAOK1,
GTF2I, CDK14, RPL26, HLA-A, MARS1, STIM2, SDCBP, NQO2, HSPA6, GLRX5, GAGE12I, CCN3, VCX3A, POLL, CUL3, GABARAPL2, NDP, CSPG5, RXFP1, IL2RA, PDIA3, KLF4, CDK5R1, CDKN2D, IL24,
LHX4, EFHD1, WASL, NARS1, KCNIP3, ZMPSTE24, ATCAY, HLA-DQB1, RPH3A, COCH, EBF3, ABCF2, GJB3, PSMD4, MECOM, CANX, SNRPN, GSG1L, NEIL3, POU3F4, KCNH4, MTSS1, CYGB, SMO, AASS,
MGAT5, MAS1, OAF, TXNDC5, NDFIP1, FDFT1, MAST2, C1QC, RAB33B, EPM2A, PARP2, DKK1, CLCN2, ARHGEF7, PFKFB1, GJC1, OAT, RIMS3, TFCP2, SRRT, COIL, RASSF3, DDX47, GRID1, RASSF6,
PQBP1, PTDSS1, TMOD3, BIN1, CHRDL2, MIR133B, BIRC7, IQGAP1, PTCH2, TAS1R3, TRHR, GGA1, DNAJB11, CD6, WDR5, HAX1, BTG2, GALNT15, PRKCD, PDHX, HERPUD1, AUTS2, QKI, NUTF2, TMEFF2,
SLC6A11, CYSLTR1, SLC39A6, PIK3CA, MTM1, ROS1, ADAM28, CLINT1, CRK, HCFC2, SLC5A3, NEIL2, TXN2, PAQR5, CPOX, MYO18A, CHD7, SLC6A16, TFR2, HUWE1, GZMK, ALAS2, IDH1, ICAM3, MT2A,
TXNRD1, GNA14, PLA2G4A, OR10T2, GSN, CENPE, RNF5, ADAMTS1, SUMO3, RHCG, PARD6A, SLC39A4, SEPTIN6, SH2D3A, MYOZ2, EML4, TAF12, MCHR2, MX1, PPARGC1A, LMNB1, SSR2, COLQ, OFD1, PTPN1,
PDZK1IP1, CSK, ADH7, NID1, DNAH14, DNAH12, HRC, MAP3K11, ARID3B, DSCC1, IGFBP5, BMP6, OMD, TNFSF13B, RNF41, DUSP12, MAGT1, TRIB3, OSBPL3, CCNG1, KIAA0319, TIMM13, ABLIM1, CCN5, ZYX,
PPARD, CAPN5, LPIN3, RXRA, ERCC1, SLC9A5, DNAJC10, BRWD1, GLO1, IGFBP1, PPP2R3A, TLL1, CHN1, NFKBIB, RPGRIP1L, RHOA, AKR1C2, RAN, SMURF1, COLEC12, ARF1, CTSS, SNHG12, GCLM, HLA-DOB,
P2RY11, PPAN-P2RY11, EXTL1, ACAD8, ZNF699, NECAB2, GPR18, HNF4A, CDK6, TREM2, XRCC4, SULT1C2, CXCR5, USH2A, GPR151, FEZ1, ZNF224, COQ2, CENPS, DTX1, HAT1, PBK, ATF5, TOLLIP, RAP1A,
ATP6V0A1, VANGL1, MEF2C, E2F5, CRAT, ZSWIM2, SMG1, SIRT4, MEOX2, DYNC1I2, NOCT, ASRGL1, WDFY1, FGF10, HMBS, GLP2R, CCND3, MMP14, AKAP1, ENTPD3, SLC4A2, IL6ST, PATJ, RGS16, CLEC3A,
SUMO2, GATA2
